keratosis palmoplantaris striata 3
Mus musculus, Alliance of Genome Resources disease annotations

A keratosis palmoplantaris striata that has material basis in heterozygous mutation in the keratin-1 gene (KRT1) on chromosome 12q13.

Identifier: DOID:0081110
Synonyms: Keratosis Palmoplantaris Striata III; KPPS3; palmoplantar keratoderma, striate form 3; palmoplantar keratoderma, striate form III; PPKS3; SPPK3
Parent terms: is a autosomal dominant disease; is a keratosis palmoplantaris striata
Evidence codes: IEA electronic annotation

Associated genes (1):
- Krt1 (keratin 1): implicated via orthology, IEA based on KRT1 (Hsa)
